microRNA set: Atg1/ULK1 kinase complex
Species: Homo sapiens
Database: miEAA, miRPathDB GO Cellular component mature

microRNAs (8):
- hsa-miR-1293
- hsa-miR-181b-5p
- hsa-miR-181c-5p
- hsa-miR-181d-5p
- hsa-miR-4483
- hsa-miR-6745
- hsa-miR-6756-5p
- hsa-miR-6766-5p
